Gene set: nucleotidase activity (GO:0008252)
Species: Caenorhabditis elegans
Database: WormEnrichr library Coexpression Predicted GO Molecular Function 2018
Set type: genes predicted for the term from their co-expression with genes already linked to it

Genes (183):
inx-15, hyl-2, asp-2, gcp-2.1, alh-12, gcst-1, pcp-1, tufm-2, K12H4.7, pars-1, asg-2, ctsa-2, eif-3.H, prdh-1, coq-8, dapk-1, daf-31, pas-7, sma-5, fce-1, fard-1, vha-6, C34C12.8, inx-16, men-1,
set-27, nas-37, mup-2, F35C8.5, Y22D7AL.10, F02D8.4, alh-3, Y47G6A.19, abt-4, ola-1, nuo-5, haf-9, cpz-2, apy-1, cri-3, grd-2, amt-4, tnt-2, mdh-2, trak-1, srf-3, etfa-1, suro-1, pfn-2, eppl-1,
wah-1, gfm-1, C14H10.3, ltah-1.2, M04B2.4, ipgm-1, pph-5, vha-16, tpi-1, ech-7, pgk-1, eelo-2, T06A4.3, spg-7, pept-1, gta-1, Y32F6A.4, cah-4, mrpl-39, zipt-13, ugt-17, haf-4, bcat-1, acox-1.2, umps-1,
vha-13, lev-11, ivd-1, alh-6, ZC434.9, tdo-2, vha-9, kvs-5, obr-1, abhd-3.2, K02G10.5, mct-4, acox-1.4, suox-1, nhx-2, kat-1, sec-23, mtrr-1, gly-5, gly-8, C31H5.6, mppa-1, slc-36.2, abce-1, mppb-1,
aat-4, rfgp-2, csq-1, smd-1, elo-3, tba-4, C26B9.5, erfa-3, pcp-4, nkb-3, C38H2.2, fars-1, rps-3, dnpp-1, elo-1, ech-5, vha-4, dhod-1, cgt-2, cpr-5, hmit-1.3, dhcr-24, exc-15, ctsa-1.1, gsy-1,
elo-5, ads-1, atad-3, hach-1, Y7A5A.1, C18B2.5, vha-5, elo-6, cra-1, AC3.5, cept-1, ugt-48, uba-5, cyn-1, vha-11, aat-6, osm-7, ctsa-3.1, sod-2, vha-12, nduf-9, wars-1, ugt-6, spl-1, sar-1,
zip-3, F56F10.1, hpd-1, pcp-2, oatr-1, ugt-30, pmt-2, dhs-3, anmt-2, nhx-9, mxl-3, R07E3.1, gst-36, glt-1, haao-1, famk-1, gmps-1, pas-1, T10F2.2, ndus-8, pcp-3, F32H5.1, elo-2, gba-1, T16G12.1,
tufm-1, F09E5.3, got-1.2, gldc-1, kdin-1, daf-9, nhx-8, mct-3
